Gene set: TAC3
Species: Homo sapiens
Database: Harmonizome dataset Pathway Commons Protein-Protein Interactions
Description: tachykinin 3. This gene encodes a member of the tachykinin family of secreted neuropeptides. The encoded protein is primarily expressed in the central and peripheral nervous system and functions as a neurotransmitter. This protein is the ligand for the neurokinin-3 receptor. This protein is also expressed in the outer syncytiotrophoblast of the placenta and may be associated with pregnancy-induced hypertension and pre-eclampsia. Mutations in this gene are associated with normosmic hypogonadotropic hypogonadism. Alternate splicing results in multiple transcript variants. [provided by RefSeq, May 2010] (NCBI Entrez Gene Database, 6866)
Link: http://www.ncbi.nlm.nih.gov/gene/6866
Set type: interacting protein
Association: protein-protein associations from low-throughput or high-throughput protein-protein interaction data
Measurement: association by data aggregation

Genes (11):
TACR2, CCDC90B, ELP1, UBC, FEZ1, VOPP1, PTN, TACR1, GPRASP1, TACR3, UBR1
